Organism: Homo sapiens
Source: DGIdb

Targets (12):
- CYP1A2 (cytochrome P450 family 1 subfamily A member 2): DTC
- HTR1A (5-hydroxytryptamine receptor 1A): agonist; GuideToPharmacology
- HTR1B (5-hydroxytryptamine receptor 1B): agonist; GuideToPharmacology
- HTR1D (5-hydroxytryptamine receptor 1D): agonist; GuideToPharmacology
- HTR1E (5-hydroxytryptamine receptor 1E): agonist; GuideToPharmacology
- HTR1F (5-hydroxytryptamine receptor 1F): agonist; GuideToPharmacology
- HTR2A (5-hydroxytryptamine receptor 2A): agonist; GuideToPharmacology
- HTR2B (5-hydroxytryptamine receptor 2B): agonist; GuideToPharmacology
- HTR2C (5-hydroxytryptamine receptor 2C): agonist; GuideToPharmacology
- HTR5A (5-hydroxytryptamine receptor 5A): agonist; GuideToPharmacology
- HTR6 (5-hydroxytryptamine receptor 6): agonist; GuideToPharmacology
- HTR7 (5-hydroxytryptamine receptor 7): agonist; DTC, GuideToPharmacology

Compound: 5-CT
